Cell type: natural killer (NK) cell, small intestine
Species: Homo sapiens
Database: Human Reference Atlas ASCT+B tables
Located in: Lamina propria/Gut associated lymphoid tissue (GALT)
Organ: small intestine

Protein markers (4):
B3GAT1, ITGAX, KLRK1, NCAM1
